nervous system process
Gallus gallus, Gene Ontology annotations

An organ system process carried out by any of the organs or tissues of the neurological system.

Identifier: GO:0050877
Synonyms: neurological system process; neurophysiological process
Parent terms: is a system process
Child terms with annotated genes: nervous system process involved in regulation of systemic arterial blood pressure (1); regulation of respiratory gaseous exchange by nervous system process (2); sensory perception (414); transmission of nerve impulse (19); neuronal action potential propagation (1); cognition (89); neuromuscular process (36); detection of mechanical stimulus involved in sensory perception of sound (7); chemical synaptic transmission, postsynaptic (36)
Aspect: biological process
Further genes annotated only to more specific terms: 546
Evidence codes: IBA biological aspect of ancestor; IEA electronic annotation

Genes annotated directly (3):
- A0A8V0YCN8: involved in, IBA
- AFF3 (AF4/FMR2 family member 3): involved in, IBA
- AFF4 (AF4/FMR2 family member 4): involved in, IBA

Genes annotated directly: involved in, IEA (21):
- A0A8V0XG61
- ABAT (4-aminobutyrate aminotransferase)
- ADGRV1 (adhesion G protein-coupled receptor V1)
- CACNA1D (calcium voltage-gated channel subunit alpha1 D)
- CHD7 (chromodomain helicase DNA binding protein 7)
- CHRNA4 (cholinergic receptor nicotinic alpha 4 subunit)
- CHRNB2 (cholinergic receptor nicotinic beta 2 subunit)
- CHRND (cholinergic receptor nicotinic delta subunit)
- CRB1 (crumbs 1, cell polarity complex component)
- DNAJB6 (DnaJ heat shock protein family (Hsp40) member B6)
- DNER (delta/notch like EGF repeat containing)
- KCNJ11 (potassium inwardly rectifying channel subfamily J member 11)
- LOC769317 (olfactory receptor 52R1-like)
- OR52B2 (olfactory receptor family 52 subfamily B member 2)
- OR52B2L (olfactory receptor 52B2-like)
- OR52L1 (olfactory receptor, family 52, subfamily L, member 1)
- OR52R1 (olfactory receptor, family 52, subfamily R, member 1)
- PAX6 (paired box 6)
- REST (RE1 silencing transcription factor)
- SARM1 (sterile alpha and TIR motif containing 1)
- WFS1 (wolframin ER transmembrane glycoprotein)
